Organism: Homo sapiens
Source: GTRD 20.06 (part 4 of 5)
Method: at least one ChIP-seq meta-cluster of the factor in the promoter, -1000 to +100 bp from the transcription start site

Bound genes, continued:
CHML, C2CD3, VPS33B, MAMDC2-AS1, AC023078.1, BBS1, WHAMM, DUBR, FAM111B, APOC1, SH3BP1, RN7SL2, ST6GALNAC3, PRKAG2-AS2, ZNF316, SLC7A7, ZNF264, NBPF14, FASTKD5, CDK7, CD99L2, VPS28, TLR5, ELF1, RSBN1L,
CALM1, GIMAP1-GIMAP5, ENSG00000254762, ABCA5, CXXC4-AS1, ARCN1, PTGR3, MTPN, GOPC, CACNG4, TAF1A-AS1, MAGOHB, COQ7-DT, FAXDC2, RTL8C, TXNDC15, MN1, ZNF605, ENSG00000240328, LINGO1, IRF2, ENSG00000259863, RAP1GAP, SNX16, FRAS1,
ABAT, UBE2I, UBASH3B, NBAS, LOC124902847, FMNL3, ATE1, KRT80, AL627171.1, PTDSS1, ENSG00000234819, TRNP1, AC137579.2, LAD1, ENSG00000235084, HSP90AB2P, AL445623.1, TCEANC2, ENSG00000158747, IMPDH2, ENSG00000253630, ANKRA2, NEXN-AS1, YARS1, TUBGCP3,
MECP2, ZCCHC10, CYTH3, TEX9, ZNF880, UNKL-AS1, DHX34, TLCD1, SFTA3, ATP2C2, USP49, NDUFAF7, MAP3K14, SERTAD3, MIR194-2HG, LSM11, CTDNEP1, PTENP1-AS, HMGB3P28, GID4, XRCC1, RHBDD2, ENSG00000273345, C8orf76, C17orf58,
PIERCE2, KCTD8, MAN2A2, PRR23C, CCDC9B, ENSG00000196826, CPNE3, BUD31, LOC127814295, KIAA1217, HNRNPUL2, ENSG00000268518, CMPK2, COL12A1, GTF3C2, SASS6, POLR2M, LRP8, SMPD4, MT-TN, H2BC4, ATPSCKMT, LOC101927609, VMA12, ENSG00000271430,
LINC02482, MOB3C, SERTM1, OSER1-DT, ENSG00000256164, LRRN3, RAD51C, TMEM244, PXN, MAP2K7, ASCC3, DNM2, G3BP1, ACACA, LUC7L, ENSG00000279742, ZBTB20, ZFAND3-DT, ANLN, HARS1, DALRD3, ENSG00000232065, MIR3912, C10orf143, ENSG00000245281,
ATP7A, MAML3, CANX, TADA3, XYLT2, MRGPRX1, ZBTB11-AS1, GRHL3, CACHD1, DCUN1D4, RMND5A, AP001970.1, RHOF, PPP1R18, RPL35P3, CPD, CDIPTOSP, PDPR, NCK2, FAM50A, LINC02985, OXA1L-DT, BOLA1, ENSG00000268163, PBRM1,
GRK6, DNM3, SLC39A7, OXER1, CCL26, STAG1-DT, UTP23, KHK, HS3ST3B1, CCDC28B, FAM111A-DT, ZFHX2, NDUFB2-AS1, RNASET2, UBE2O, TMEM184A, YARS2, MRPL53, RALB, PCDH19, PM20D2, AC091133.3, AC022778.1, RN7SL648P, BIRC3,
FAHD1, AL512625.2, PBX1-AS1, TUBA4A, RNU1-2, MAGI2-AS3, FAM120AOS, BICRAL, AL136298.1, LGALS8-AS1, PAN2, RAB33B-AS1, TMEM267, TBC1D30, ENSG00000278819, ZNF335, AL355001.2, CYLD, ENSG00000273804, ZNF155, IRF2-DT, LENG8, MIR5588, ENSG00000261029, PCDHGB1,
RPS29P14, ZMAT1, ENSG00000233716, NFKBIB, DVL3, MYCBPAP, STK24, MGST3, ZNF572, PHOSPHO2, C12orf60, MIGA2, SLC1A3, GCLC, AFTPH, AP2S1, TLN1, ZCCHC4, IP6K1, TRIM55, ENSG00000264150, ITGB1, ENSG00000254635, STK17A, RNU4-44P,
ABI2, MLPH, UBTF, RPL10AP7, ENSG00000237298, F3, CAP2, IGFBP3, LUC7L2, ZNF225, ITGB3BP, CCZ1, ITK, ENSG00000247199, CHL1, AP006287.2, ANKFY1, STRA6, FBXO38, ZNF444, TMEM161A, CNTN6, WDR62, CRELD2, HSP90AA1,
MRPS30, MIR4674, CTSA, ENSG00000250244, HERC5, SEL1L2, BRINP2, RESF1, APOBEC3H, AC068724.1, SOX6, HMX3, ENDOG, NET1, TERF2, ZNF554, ZFYVE21, ATP5PD, AL449266.1, SNRNP200, ALG9, TILRLS, LIG1, SLC66A3, FZD2,
ENSG00000182621, AC110716.1, PALMD, NPHP4, IL15, ZZZ3, ENSG00000255339, LOC646548, AL132857.1, MATN1, ELP3, DDI2, LRRC78P, CCZ1B, TMEM115, ZNF684, DCUN1D5, DMAC2, NDUFB7, TMEM139, SPICE1, LETMD1, ENSG00000264187, ZNF169, C1D,
DACH2, ENSG00000224093, TRNAU1AP, TRIM24, MAPKBP1, ALDOA, NAA35, ARHGAP5, AC017100.1, LZIC, RNF167, GTF3C5, B3GLCT, LOC124905258, TAGLN, MIR325HG, GMEB2, DIO2, LTB4R2, BSG, MRPL40P1, ENSG00000234771, STAG1, HCCS, LBX1,
MARCHF2, RTL8A, TDG, TYK2, RN7SKP235, HAUS5-DT, MACIR, ENSG00000250666, RANBP1, ERMP1, AC063976.1, VASH2, KAZN, GPN3, ANP32B, ENSG00000274322, TTLL11, AC022098.4, ATP11C, SLC26A5, CD63-AS1, KICS2, SFT2D2, RAB9B, MINDY2-DT,
PLEKHM1P1, TMEM186, OGT, HEXIM2, RO60, LYAR, NRF1, GADD45A, TNFRSF8, PEX6, CLASP2, BRAT1, CHGB, SLC61A1, YIPF6, PITPNB, LOC124906195, RCC1, C10orf90, ENSG00000278410, APH1B, SLC66A1, KANSL2, MT-TM, MYO9A,
MRPL3, PAIP2B, ANKS1B, GIT1, ATP23, ANKRD31, TMEM63A, HSPA5, SLC5A3, FBXL7, SLC25A40, SNAP23, DNAJB2, ENSG00000260455, PHTF2, PRRT4, ENSG00000267662, RPS8, RPF1, ENSG00000283117, SLC25A25, ENSG00000279306, RPS14, SENP2, BUB1,
ZNF143-AS1, FREM1, MRPS31P5, RRP36, ENSG00000255254, IL18R1, ZNF490, CHRNG, NIPSNAP3A, TRIM11, RPUSD2, C22orf31, TRMT1L, CXADR, CCDC117, PHF3, SNORD101, SNHG20, HMGXB3, PRDX1, SCN8A, ZFPL1, RFC3, PLSCR1, ENSG00000267088,
LINC01606, OAT, CNTN4, HAUS5, SLC25A20, TSC1, GUSBP1, EIF3I, NUP107, VPS11, FXN, PNMA2, NDUFA9, PRRC2C, MFAP4, MRPL41, MIR575, CCDC195, ZNF519, EIF4G1, DNAJC25-GNG10, LOC646012, ENSG00000255992, ETV4, KHSRP,
DANCR, PIGT, ACAD10, NBPF25P, ZNF585A, SNORA21, PDGFB, SARAF, TBX18, ARIH1, SUPT3H, DLG1-AS1, FIG4, MIR3136, BCL2, NOTCH2, ENSG00000214460, TIPRL, PTPN14, PPOX, CLU, LIG3, CPLX3, TLR6, IGF2BP2,
NXPH4, ENSG00000260735, RPL18AP11, PANX1, PHACTR2, SLC25A6P3, GPR137C, PSMG3, CLEC16A, MELTF, ENSG00000269026, COX11, ENSG00000272154, NYNRIN, TXLNG, ENSG00000248587, LRRC20, LINC02691, ATP6V1B2, ENDOV, MAB21L3, NHERF2, ENSG00000258595, AC010145.1, ANKRD12,
VPS51P1, GMPPA, SFXN5, SMG9, RFC2, PAPOLA, PPM1D, ADPRM, LMNB2, FGGY, AC135050.5, ZFP69, ENSG00000259685, TANGO2, PLEKHO1, MIR6775, DNAL4, AC020978.5, B4GALT7, TLK2, LEKR1, ZNF22-AS1, ENSG00000244556, VPS36, FBXO48,
RSRP1, AOX1, PGBD2, OTUD7A, ENSG00000277465, RNU4ATAC, MIR6781, PNPLA6, ENSG00000260233, ATP6V1G2, TBC1D17, IGSF8, TRIM28, PGM3, BCORL1, SLC68A1, FAM240C, LOC124900383, LOXL1, BCL11B, CDK6, HYCC1, ENSG00000226853, FRS3, MYL12-AS1,
ENSG00000214559, CASTOR3P, RNF185, OGFOD3, ENSG00000261202, MIR181A2HG, TMC6, ENSG00000203761, AC064801.1, HUS1, IQUB, ANKRD34A, MTA3, TEX14, MYO5B, PCMTD2, INKA2, MBTD1, GPHRA, ZNF8-DT, LINC01885, GTF2B, WDFY3, ENSG00000230614, MAPRE2,
TOE1, ENSG00000239569, IL26, ENSG00000272619, HRH4, ENSG00000228393, C1QTNF1, SVIL, MFSD6, ZBTB35, MCOLN2, UBE2FP3, EN2-DT, DPY19L1, LAMTOR3, NCAPG, BRAP, RBIS, SPIDR, ROBO4, RPL10A, EPC2, FBXL15, EN2, CRPPA-AS1,
SOCS7, TRAM2-AS1, PEF1, SIAH1, LAMTOR4, AL049812.2, TMEM9B, FMNL1, LCTL, GEMIN6, PEX13, LOC105369167, MIR4754, AC139530.1, SCRN2, PCDH18, RGS5, ENSG00000225173, POP1, MAP2K5-DT, SDCBP2, FBRS, NAV2-AS4, METTL8, UBE2C,
THUMPD1, LDLRAP1, RNF144A, NOP16, PA2G4, ARL6IP5, FRG1-DT, ENO1-AS1, FZD8, NKIRAS2, ZNF655, MAMLD1, MRPS6, AMZ1, CLPS, ENSG00000279171, LINC00506, LMLN, ZBTB14, NEUROG2, COL6A1, PTCH1, AC092279.1, ENSG00000255780, TUBD1,
SPSB3, AAAS, R3HCC1, HDX, MRPL20, ENSG00000255663, SP140, POLE3, SPX, MLLT10, PGM5, NDUFAF8, ENSG00000229217, COQ7, LIMS1, CAPN7, GID8, DIPK1A, AL139317.3, AC022762.2, LINC01538, CENPU, ZNF749, CEP162, ZNF225-AS1,
FBXO10, CEMIP2, ENSG00000269954, SPART, BBX, GRSF1, NBPF12, RAB23, TNS1, ENSG00000273571, ATP6V1E2, ENSG00000215156, ENSG00000227110, SMIM30, ZNF770, CCDC198, PRKX, TRIM75, ZNF286B, RPAP1, AC009309.1, IFT43, SSTR5-AS1, PLXNA3, SLX4IP,
CXXC4, KRTAP1-3, CDCA2, ENSG00000259080, PRC1, NUP50-DT, NCAPG2, LDC1P, STAT1, ORMDL3, PDP1, LRRC37A17P, COQ5, SIPA1, PHLPP1, SLC25A44, ZNF200, COPB2-DT, OIP5-AS1, EP400, RPL17P39, ENSG00000236172, FAM110B, TTF2, SOX12,
LGALS1, LIMD1, KANTR, C6orf52, MIR629, AL157904.1, ANKIB1, ENSG00000279939, ENSG00000232654, LINC01235, SNORD46, ZNF826P, PIDD1, TFAP2C, NEK9, SLC39A10, Z94721.1, PRORP, RUFY3, GPX7, FBXW2, TMEM169, PFDN1, AGTRAP, NACAP2,
ZNF804B, ENSG00000272894, TM4SF4, MIR1538, GAPDH, RSL1D1, ADCYAP1, SLC16A10, SRGAP1, ENO3, ILK, KLF10, PIAS3, PPCS, C2CD5, RBM15-AS1, CITED2, MIR3180-5, ENSG00000275206, CARD8, ENSG00000283563, LINC02846, SNW1, HNRNPU, ZBTB7C,
ZNF775, RPLP1, LARS2, FBXO42, MIR4519, TSNAX-DISC1, ENSG00000263884, MRPS35, NCAPD2, MZT2B, POPDC1, EXOC5, SHOC1, WDR37, LRRC52, DNALI1, LINC01278, IER5, PRPF40A, TAF6, ISG15, ARB2A, COL16A1, POC5, TCAF1,
ENSG00000233868, LRRC46, BLOC1S5-TXNDC5, CCDC34, ZNF461, RNA5SP471, COX8A, SCAF8, MLF1, EMILIN2, SNHG33, FEM1B, ENSG00000233766, RAB26, ENSG00000253688, PABPN1, TIMELESS, ENSG00000281501, EAPP, PNRC2, FAM20A, ORC2, ENSG00000271888, Z93930.3, NREP,
AC009486.1, ENSG00000236153, METTL9, CYP4V2, U2SURP, AL031710.2, LARGE1-AS1, FAM88B, TIMM8A, KRTAP1-1, PTAR1, TAT-AS1, ENSG00000224311, CLP1, EMC8, NUP214, FTH1P22, STARD6, SEC22A, HOXB13, MSH2, STRN4, RNU5E-1, IGKV6D-41, SPATA13,
DCAF7, C5orf22, SH2B2, RPL5, ENSG00000224167, LIX1L-AS1, AAMDC, NAPA, DICER1, GLG1, KLF3, ENSG00000279340, NAA25, RCAN2, AL049794.2, SCARNA2, WDR24, ENSG00000248161, LINC02391, ENSG00000257289, UBE2Q2, LETM2, STX18-AS1, RTEL1-TNFRSF6B, PRKAR2B,
LINC02280, GYS1, BOD1L1, UBR2, AC233702.9, DTWD1, GPR27, MIR4710, ZNF25-DT, ABRACL, HAT1, KATNA1, GABBR2, ENSG00000273154, SMPD1, VWA8, PRORSD1P, ANAPC2, ZNF584, MTURN, RNU6-1309P, AP001172.2, SMPD4BP, HMGN3-AS1, ADAM18,
AL136301.1, RN7SKP288, ATG9B, CCT5, UROD, ZC3H11A, ARHGAP4, DNAJC19, LINC02199, RNF145, AP1S1, ZNF517, ENSG00000270332, DUSP10, APOLD1, ENSG00000269749, BBC3, FGF12, WASF2, ENSG00000263020, SLC30A4, GOLGA1, GIHCG, HBP1, RIOK1,
IRF2BP1, MIR153-1, PCDHGB7, RPRML, CAV2-DT, PLPP1, DPH1, ZNF559, CCDC146-AS1, AC096736.1, EPCIP, SLC52A3, EEF2K, DNAH10, ARL5A, ENSG00000213344, MEF2C-AS1, STK17B, CDC37L1-DT, SEC13, CDC42EP3, ZNF107, ZNF512, ZNF621, PRMT9,
MMP24, CEP135, SSR4P1, HCN1, RHBDL3, AP000864.1, COL5A1, ENSG00000111780, ANTXR2, TBCA, TMEM266, PPIL4, CYTH2, TMEM134, PELI1, DOCK5, ENSG00000184220, CNTRL, RPL36P10, TNRC18, RAD17, DCP1B, ENSG00000247324, DNAAF11, PALS2,
CIITA, YIPF2, SULF2, ENSG00000259712, EVC2, ENSG00000242073, CHD7, CCDC47, ENSG00000267340, DYSF, SMG1, FBXO33, PPARGC1A, ENSG00000158169, MINK1, USP46, CFAP61, APLN, BDKRB2, HSF2BP, VPS18, RIC1, CHIC2, TRIT1, UNC93B1,
EIF3K, CTSC, RPL35A, TPK1, TNFRSF21, MRM2, ENSG00000271707, LOC124907725, SLBP, ENSG00000261039, MIR1302-8, KLHL27, NDUFA13, MLF2, AURKA, PELI2, L3MBTL2, TRPC4AP, SESTD1, CHI3L2, FUT8, PINLYP, RNU4-63P, SLCO4A1, ENSG00000259702,
MT-TI, EDC3, CALCOCO2, CSRNP3, ENSG00000249259, SRP72P2, FDX2, C1QBP, AL133387.2, AC044849.1, JCHAIN, PIP4K2B, YIPF1, MYLK2, ID2, KANK4, CYP2W1, ENSG00000215154, KIZ, USPL1, FXYD6-FXYD2, STOML1, ENSG00000225506, SMARCB1, ENSG00000226200,
EED, ZNF296, ENSG00000250646, WDR19, IGLV1-40, ENSG00000272657, OMA1, TTC38, RBBP8, H2BC17, WASL-DT, CLSPN, SMG7-AS1, RPS15, EIF2AK3, ZNF596, ARMC9, TESK1, ENSG00000236894, USP36, RRM2B, LRRK2, RNU2-11P, STXBP5, CTXN1,
ENSG00000228512, SPTBN4, ENTPD8, KRABD3, RNF141, FANCL, BORA, PTPRG-AS1, HLTF, RNA5SP283, SLC29A3, SETBP1, VANGL1, ZNF133, SLC35F6, TXLNA, RNU6-92P, PKD1, PDCD10, EOLA1-DT, LRRC8D, RNU6-9, UBE2D4, ENSG00000229273, RNVU1-4,
LYST, PSMD9, CRTC3, BBIP1, ZNF761, SC5D, CAV3, TRAK1, RNA5SP450, RNU4-75P, TRAPPC11, ENSG00000237753, DESI1, FRA10AC1, ENSG00000245526, HSD17B11, UCHL5, DEFA11P, ZNF672, LOC105370047, HIPK1-AS1, HMGN2, ZNF529-AS1, CEP63, FMO5,
TBC1D4, ACVRL1, USP30, TAB1, SDK1, NQO1, ABCA17P, ENSG00000270419, BLTP3A, RNA5SP240, ZNF862, VLDLR, SSU72, ENSG00000267477, CMIP, RBPJ, PYGL, LOC124900239, GPR176-DT, ASB1, ENSG00000280187, RN7SKP33, RRP1B, LRRC75A, CLINT1,
TMEM237, AC008897.2, RBCK1, RPL23AP82, RBFOX1, POLR1E, TNFRSF10B, PEAK1, AP3B1, SIL1, NCBP1, LINC01686, ARMC2, ENSG00000251635, ENSG00000253771, TP53TG1, ALOX15P2, CEP170, INTS6-AS1, SBDSP1, ILF3, SLC4A4, DOK7, GPR161, RDH13,
KCNH8, AC008676.1, GPBP1, DDX6, UCHL1, RNU6-1322P, MACF1, CDON, LOC124903931, ABHD18, PTPRK, DDRGK1, CMC1, CCN3, TMPO-AS1, ESYT3, LIFR, TMEM143, CENPN, WDR25, ENSG00000267740, ENSG00000225869, DCAF10, ENSG00000156273, RNU2-39P,
AC079610.1, EOLA1, SLC38A2-AS1, AGO1, TUBA1B, MIR4453HG, TMEM214, ARMC10, EFNA3, CBFA2T3, TOM1L2, HEXIM1, ENAH, UBE2V2, ATXN10, ACYP2, NECAB3, NUDT19, ANP32A, LIN9, PRMT5, MT1P3, AC007881.3, RPL26L1-AS1, LINC01778,
MUC12-AS1, HIBCH, WWP2, TRAM2, PGK1, LOC105370169, WDR12, WDR35, DPH5-DT, SGK1, OXSM, SPATC1L, FOXP4-AS1, ENSG00000258311, AC068492.1, ZNF160, DENND1A, TP53, MTRFR, SCFD1, MARCHF4, GYG1, RAD51AP1, GNAT2, SMPD3,
ENSG00000267002, INTS2, PRKAB1-AS1, ADGB-DT, BRD8, LINC01038, WDSUB1, HYI-AS1, SGK3, RUVBL1, SCAMP2, TOX-DT, HAUS7, EXTL3, LOC124900530, ZNF416, ERBB2, SNORD104, ENSG00000232467, LINC01563, ERVK3-1, SYNDIG1, PPP5D1P, AL121985.1, SELENOT,
MIR3181, PHF7, SNORA26, DCUN1D3, EOGT, ENSG00000280364, MTUS1-DT, DCDC2B, MAP3K13, CIT, VIRMA-DT, ENSG00000229944, GSKIP, AP3S2, GRK5-AS1, PSMD14, MTMR9LP, KIAA0753, LINC02593, SNORD58B, HTR7, BLM, STIM1, YPEL3-DT, ENSG00000255236,
AL355297.3, TEKT3, CDC34, LOC101927702, DCTN4, PRICKLE1, SLC35D4, AC099524.1, TSPAN9, RNFT1, ENSG00000276089, MRPS27, C1GALT1C1L, DRAM2, ENSG00000254732, PMF1, ENSG00000223884, SPINT2, SNUPN, RFX2, LMO7-AS1, TP53INP2, SLC25A46, CLUH, ENSG00000273596,
CRIM1, AC092468.1, Z97353.2, RBM45, ZBTB43, RNU7-19P, ALDH7A1, BCDIN3D-AS1, BIRC5, CTRB1, EHMT2, AC127496.4, LINC01410, ATP2C1, OTUD1, DELE1, FASTKD1, FPGS, ZNF138, UPF1, SYNJ2, KCNH5, ZNF808, TTI1, ENSG00000228288,
LARP1, ENSG00000223478, ST20, ADAM19, SUGT1P4-STRA6LP, STAM2, ENSG00000184523, RPS18P3, SINHCAF, MT-TC, PMEL, FGD5-AS1, ENSG00000272145, VPS33B-DT, CLCF1, OTULIN, NECTIN1, ENSG00000248807, NOL4L, NNMT, SLC2A12, APBB3, SPEF1, EEF1AKMT2, LURAP1,
ENSG00000265008, INTS4, HROB, INO80C, GTF3C2-AS2, CEP152, AKT2, ZNF774, ALG5, RNA5SP324, SNRPB2, PLXDC1, RPP40, BRWD1, MYL1, ENSG00000217786, SP1, ENSG00000256837, GPBP1L1, ENSG00000212127, RF02164, ZDHHC1P1, TBX2, TAPT1-AS1, AL627443.1,
CSRP3, TRPV2, P3H3, ENSG00000235159, ENSG00000230021, ENSG00000271587, TSKU, TGFB1I1, OLA1, WDR36, CCDC102B, TIMCC, SNORA70I, ENSG00000233639, IKBIP, DENND4C, PALS1, RUSC1-AS1, VPS13B, RNU5A-1, ENSG00000237436, AF129075.2, LRP2, IRAG1-AS1, MAP3K6,
ENSG00000231160, WDR1, ENSG00000275674, SAV1, ENSG00000283234, RASGRP2, AC022001.2, AC009403.2, EPHA10, ENSG00000276685, INPPL1, RNA5SP146, LINC00424, PALB2, TRMT5, METTL25B, AC016588.2, KCMF1, AC015726.2, CAND1, SMYD5, ZNF571-AS1, FOXJ1, MED11, GMNN,
RNF13, ANKRD49, ZBTB45, SLC39A6, HDAC4-AS1, IGF2BP3, AC011500.3, MAT2B, ALKBH1, DOCK7, SRSF7, CRLF3, IFT20, GPR63, LOC101927040, ENSG00000278773, APLF, ZNF10, EVI5, ATP11A, SEPTIN11, MIR4522, ZNF585B, BBS7, STX11,
ITPKC, ORC5, ENSG00000244879, HTR3E, TNFAIP1, NR1D2, NEK8, NOL7, ENSG00000277444, THOC7, ENSG00000225787, ZNF213-AS1, AC010913.1, SLC25A17, AL137796.1, AC009093.2, GAA, SLC25A37, UBE2V1P4, CIRSR, KLHL6, DPCD, TP63, MRPL58, CRIPT,
H2AZ1, RNF32, PYURF, POLD3, EEF1AKMT3, ACOT8, TEN1-CDK3, LINC02372, RNF213-AS1, KIN, ZNF431, NDUFS3, CSPP1, STAU2-AS1, DIP2A, AP000894.4, AC022182.2, ENSG00000263252, LINC00620, PHYKPL, RNF126, ENSG00000266251, PCOLCE, POPDC3, COL18A1-AS2,
GRAMD1B, ESCO2, KMT2B, MHENCR, HEMK2, GNAI1, SDF2, STT3A, TNKS, EML6, RXFP3, SCAMP5, NHSL1, AC104640.1, TRAPPC2B, MANEA-DT, UQCRH, USP46-DT, ADGRV1, EPN1, DBI, MRPS7, AL353771.1, PRCD, MTCL1,
ZNF326, RNU6-952P, ENSG00000280671, MIR1972-1, TMEM147, ADA, PTBP3, BASP1, YY1, ENSG00000224361, AASDH, RAET1E, LUZP1, AC091729.2, ENSG00000274414, GRHL2, MT-RNR2, TECPR2, ENSG00000230091, RNU12, DIMT1, ZNF767P, TNNC2, RPL10P6, HFM1,
SEC24C, AKR1B1, ENSG00000197794, BFAR, LPCAT3, ENSG00000223475, TBL1XR1, ELAC1, TRPT1, EOLA2-DT, MIR4258, BOC, SYNE2, EMG1, HGF, FABP5P3, UBA6-DT, CMC2, PEG10, HERPUD2-AS1, PRR11, SUOX, ID2-AS1, SLC49A4, RETREG3,
OSGEP, TESPA1, TMEM9, MIR4672, KHNYN, AURKAIP1, RWDD2A, MSMP, ENSG00000267314, SLC25A51, ENSG00000259372, RHOA, NOAZFP, GON7, SYT17, PCM1, SHB, VWC2L, PRUNE1, MAK, TRABD, RASAL2-AS1, MED13, MFSD8, DLEU2,
MAP3K5, ZNF3, TXK, TRPC3, ADAM11, CCDC24, SRXN1, P4HA1, OBSL1, CATSPERG, RNU6-494P, PEX3, C1QTNF3, SUGP2, EPHA5-AS1, DERL1, C7orf25, CNIH3, RBM27-POU4F3, U47924.2, UQCRQ, ARFGAP2, LOC100130612, ENSG00000229567, TMEM43,
LINC00652, CDH4, PPP1R16B, RPL31, PDIA6, LINC00427, PDE6D, CSNK1G1, UBAC2, APP, FAM219B, LTBP1, AC104777.2, TMED1, ULK3, ENSG00000258674, SAR1B, LINC00665, SEC22C, OTUD5, RORA, TYW5, HEXD, PRIM2, PIPOX,
GOLPH3L, POMZP3, CD83, CTHRC1, ENSG00000223605, RBM14, ID3, AP2B1, AC103724.3, ENSG00000228242, MRPS31, GPSM2, ENSG00000256589, SNX7, DIXDC1, RPL36A-HNRNPH2, BRPF1, VASP, AL137856.1, IDH3G, KATNIP, MCM10, TMEM53, WDR86, LSP1,
MED9, HMGB2, JMJD1C-AS1, ENSG00000204709, TMC8, NME9, ENSG00000279992, ENSG00000174715, MIPEP, DLL1, RN7SKP175, AKIRIN2, AC108676.1, RTF2, HSP90AB1, DNAH14, TMEM131L, ENSG00000279886, ZSCAN23, MCM8, ENSG00000269580, MYL12A, CFDP1, CRYAB, SGF29,
MIR1299, GBP1, PSD3, EIF3D, TOP3A, ALDH9A1, ENSG00000279879, ENSG00000265179, SEH1L, ENSG00000272921, LOC730098, SHMT2, FSTL4, MT-TV, MBTPS2, YIPF5, AMD1, AC026401.1, MYOM3, GAB2, DTD2, CSHL1, TGFBI, ENSG00000267280, RPE,
EVA1C, VPS26B, CC2D1A, ENSG00000279450, AC019254.1, SYNCRIP, P3H1, SNORA79B, PBK, STT3B, RHOBTB2, IGKV2D-40, PALM2AKAP2-AS1, GFI1B, ENSG00000234692, DRG1, MRPL30, KCNJ11, MIR4435-2HG, KSR1, ENSG00000229204, MMP3, VMAC, AC136443.3, ENSG00000176222,
A2M-AS1, FBXL17, AL359710.1, PLXNB3, HDIP1, PCP4, FKRP, UHMK1, TIMM13, CALM2, DNAJA1, ENSG00000220804, ABCA3, SLC75A1, IWS1, SNX9, PRKAB2, TGFBRAP1, UBQLN1, ENSG00000267191, SMG5, ANKHD1-EIF4EBP3, BECN1, CREB3, AL033528.2,
UBXN1, STRAP, AL162713.1, AC051619.8, SMYD1, RPS6KL1, EPB41L5, ENSG00000267751, ZNF423, ATF6, ENSG00000244619, PTH1R, AHCYL2, MIR3124, TMEM175, U2SURP-AS1, PUS7, EPN3, C11orf24, ZNF324B, GTF2H1, SGO2, ENSG00000164053, ADAMTS6, MPP7,
MIR3929, NARS2, MAP1B, EIF1, RARS1, LINC01353, PIGW, ZNF304, AKAP12, GPX8, RECQL5, PPM1H, GLIS2-AS1, AP001178.2, RABGAP1L-DT, PDCD6IP, MIR149, MRPL24, ENSG00000246095, RSRC1, PRMT2, ENSG00000250634, H2BC5, CREM, HOXA7,
MRPL38, NDUFB2, IFT88, RAB5IF, NEDD1, CDK5RAP2, TLE5, PCLAF, RNA5SP152, LINC00705, TMEM198B, PLIN3, SOX9-AS1, ENSG00000238287, KDM1A, ENSG00000260093, GMFB, ENSG00000229766, HCG15, ACOT9, GATAD2A, MED18, CLDN4, B3GAT3, SCAND1,
DDAH1, HACL1, ENPP7P4, VSIG10, DNM1L, ZNF25, LINC01091, FERMT2, ENSG00000255507, PLD3, TRAJ35, TRIB2, AP001178.1, KCTD16, FAM220A, GPATCH3, SNRPD2, STAG2, ENSG00000249898, WASHC2C, CPVL, SHLD2, RDH12, ENSG00000278388, TCEAL9,
UBN2, POLR2K, HPD, FAM86EP, RAPSN, ARHGAP26, SETD3, SMARCAD1-DT, KIF15, LINC00473, RPL39P28, LOC105377155, ENSG00000238059, YTHDF3, SATB1, POFUT4, COX16, MXD3, HSPB2-C11orf52, FO704657.1, DNAJC2, MIR5093, PMF1-BGLAP, HDAC5, PRKCZ,
DYRK4, SPAAR, MCRS1, IARS1, AARS2, CCDC30, GSTA4, KIAA1614, SMIM14-DT, ENSG00000183674, RELB, AL031848.2, SOX13, PIAS2, KSR2, LOC101927572, RNU6-642P, ENSG00000233456, ZNF691-DT, PLXNB1, ALPK1, RNA5SP260, RPAIN, RNF121, DCLK1,
UQCC4, ZNF626, APC, LINC02872, CDR2, CLPB, TMEM269, METTL4, ENSG00000248444, CHD8, MMP8, ARID4A, MIR3199-2, TEF, ARL6IP6, PRPH, UGDH-AS1, AC025244.1, PGM5P3-AS1, VPS54, CROT, TRA2B, RAB5B, MRPL52, IK,
IGHV3-65, RNU6-386P, MZT2A, AL139412.1, STING1, RAF1, MKLN1-AS, AKTIP, FAM217B, OXSR1, NSA2, ABHD12, TMEM177, POLR3C, RBM8A, ZNF619, PRAG1, DNAI3, USP20, ARL3, PARGP1, CD34, MCC, NCBP3, TATDN3,
ENSG00000239969, MTLN, NFIA-AS1, MIR5091, DIAPH1-AS1, AC034195.1, LIX1L, TMEM18-DT, ESCO1, ALDH5A1, TFPT, GNB1L, ENSG00000148362, TOM1, RNU4-1, HS6ST2, CNPY3, AC098934.4, TRIOBP, LINC03099, ADH1A, GNRHR2, HPS3, LIF-AS1, CHURC1,
ENSG00000203804, CHCHD2P5, ENSG00000224318, C12orf57, ENSG00000205424, RBM47, TMEFF2, ENSG00000198948, UBAP2L, GNB5, METTL26, SCN7A, AC010761.5, SLC38A6, FIZ1, YWHAE, AHSA2P, TBPL1, TRMT10C, UIMC1, NUF2, EIF5A2, ANGPTL6, EFNA4-EFNA3, CDC14A,
KDM7A-DT, CROCC, ZNF432, ACTN4, USP33, LRRC4C, CRYBG1, AL355497.2, CLTC, NOB1, YTHDF2, ENSG00000262777, SUGT1-DT, AP000426.1, CDC73, ENSG00000283321, COMMD2, FLII, C1orf50, ENSG00000280426, CHST11, CCDC15, CCDC170, AC097532.2, PPME1,
SNORD84, TNRC6A, SRRM1, MST1, MIMS1, ENSG00000258633, ZEB1, LINC00173, ENSG00000260657, LYRM2, PINX1, RAB11FIP3, ETV6, LOC100419654, GEMIN7, TENT2, CARHSP1-DT, FAM120B, GPRACR, ANKRD28, ZNF791, ENSG00000259788, RNA5SP241, AC016405.2, AL392089.1,
TRAJ54, ENSG00000203546, SSH1, ZNF592, LINC02483, ESPL1, MTCO3P2, MME, P2RX4, ENSG00000272639, ABCC9, MAP2, ENSG00000100101, NPAT, XYLT1, SH3BP2, DEK, CCZ1P1, AC005962.1, RPL12P12, TRGV5, ENSG00000279393, COX6CP7, ST3GAL3, MTFR2,
INHA, HMGA2-AS1, MAP4K5, RBM12B-DT, KDM7A, RBBP6, TTYH2, ITGAV, TANK, ELP4, ODAD4, CABLES2, SDC2, BTF3, LIMCH1, LAMC2, MSANTD2, ENOX2, TUSC3, LACC1, RN7SL274P, DIP2B, FAM225B, CCDC7, RNPS1,
AC015522.1, SHISA4, AL021878.2, Z98752.4, MIR4695, RNF213, DCAF1, KLHL41, STAG3L4, TSPAN33, DIDO1, ENSG00000266802, DGKH, KIF2C, IL21R, KLHL42, PPFIA3, DUX4, MACROD1, CFAP95, THBS4, H6PD, ENSG00000230630, GMDS, LAMB4,
ENSG00000274347, RANBP2, ZDHHC4, RNU2-4P, TCP11L2, FANCD2, TRIM4, LOC105373440, CLUL1, MID1IP1, HNRNPA2B1, DNAJC16, LRFN4, ENSG00000255234, SRRM2, TBC1D9, ENSG00000116957, LRRC40, ADAMTS1, ENSG00000229900, TIGD1, ENSG00000273269, HOXC13, AC005332.4, EPM2A,
ARHGAP17, ADCY7, LYSMD2, AL590714.1, PTPRF, ENSG00000245468, AC010336.1, RWDD3, EDARADD, AC007448.3, MOCS3, CLVS1, JOSD2, IL1R1, PRKCI, AHR, TNIK, CCT6P3, KDSR, ENSG00000257303, ENSG00000270607, FOXD1, CENPF, RNASE4, SLC36A4,
GAPDHP50, ENSG00000250339, ERAP1, CLMP, AC016700.3, SPG21, ENSG00000168746, KRT6C, ENSG00000178631, BTBD19, CASC18, TBX21, ABT1, FLJ16779, AC005736.2, ENSG00000225914, HNRNPR, PPP6R3, PFKM, SLC27A3, NALT1, HPS1, DNA2, ARRDC1-AS1, KCTD3,
KLHL8, LINC00639, NDUFB5, ENSG00000231770, PKM, NTNG1, ENSG00000258611, LINC02777, RFESD, GTF3C4, PIK3R3, AL136376.1, CYTOR, TTC6, AP000842.1, LINC02609, GALNT7-DT, ENSG00000260526, RPSAP65, ENSG00000275294, WDR74, RER1, ECSIT, LRGUK, ACOX1,
ENSG00000282278, SBDS, EXT2, PHF20, CHD4, SELENOW, AC090912.1, SSBP1, CDC27, AC010445.1, ENSG00000258446, ENSG00000233275, SLC35E1, ALDH1A1, SYNJ2BP, NRDC, AC092810.3, MTERF1, FBXL14, ALG10B, ENSG00000279068, PGAP3, RDM1P2, ARPC2, NR4A3,
SREBF1, EXOSC3, MKRN2, WASHC5, FAM24B, BTN2A1, ART3, MCM3, DNAAF19, PML, TCF7L2, CCNB2, TMEM87A, TMEM120A, USP21, VPS13A-AS1, GPANK1, HES4, CDK4, LOC124905092, DGKA, ENSG00000231294, NGDN, DET1, SNX30-DT,
HNRNPH1, ENSG00000243995, LINC03007, FAM32A, ARMH3, TMED3, CCDC178, NCOA1, CTH, TNNT1, TSPAN10, AC011815.1, EMSY-DT, MCL1, BAIAP3, MBD5, PIK3CA-DT, GFOD1, ZNF667, SPATA24, PNISR, GET1, HGSNAT, SEZ6, PPP1CB,
PAM, MIR4765, STARD13, ENSG00000186940, AC013480.1, COL1A2, NME1-NME2, EEF1A1P23, YAE1-DT, NPTN, FGF7, ASAH1, CSNK1A1L, LINC02639, ZNF860, RDH5, ENSG00000255439, ENSG00000228750, URI1, NRG4, ENSG00000262633, ZNF221, KLF7, CAMK2G, EMC1,
CDC123, ANKRD13A, CNOT9, IQGAP2, AC018697.1, AREG, ZNF268, BBS9, MIR4659A, RABL3, RBM26-AS1, C19orf38, LINC00539, STYX, LMNA, ENSG00000283162, SMAD3, RN7SL178P, ERRFI1, CEP57, WDR26, ENSG00000258086, LHFPL4, MRPL45, PEX5L,
ACSL3, AP001269.4, COL24A1, NDUFS1, BAZ2A, RPL34-DT, IRF5, CERT1, ENSG00000253889, FN3K, CDC7, EMC2, PSEN1, AC133552.5, LINC02454, FANCD2P2, GPC1, CNOT12, ZNF551, TACC1, OSBPL1A, COG8, SPON2, CEMP1, RPRD1B,
BCL2L2, MNMIP1, TOGARAM2, TSNAX-DT, ENSG00000259595, BCL11A, GIPR, PELATON, LOC101929538, OSCAR, TTC7B, LINC03019, DCK, CCDC88A, AC243960.3, ENSG00000254929, BAHCC1, AL121790.2, ADAM22, UBE2E3, AKIP1, SETD1A, ENSG00000186448, PGGT1B, COPB1,
UTS2B, GLRX2, SNORD12C, ENSG00000277108, RNA5SP21, AC233992.3, RUSC2, PARK7, QPCTL, SVEP1, SLC39A14, PEX11B, TM9SF2, BZW1, LRP4-AS1, PSMB5, ENSG00000253702, RNU6-40P, TRMT6, AC010163.1, WDR87, ZNF717, ZNF721, BLOC1S1, ENSG00000256377,
ENSG00000260005, LINC01445, SPECC1L-ADORA2A, ENSG00000253882, DDX49, PHLDA3, PDLIM4, SIRLNT, ATP6V0C, ZNF341-AS1, ENSG00000250522, PHLDA1, VIT, ENSG00000234323, INTS5, CEP295, SEMA4F, FAM86B3P, LMTK2, MRC2, ENSG00000229107, NDUFS6, AC092567.1, TOMM7, SCN5A,
LOC105372480, COL14A1, HSPE1-MOB4, FAM227B, PPP1R3E, TRMT11, CDC20B, KDM5A, ACSL6, SLC9A8, CTBS, ENSG00000255443, ENSG00000281126, ARHGEF17-AS1, LTBP3, MYO1H, OSER1, ATG4C, SYNGAP1, EXO1, LOC101927588, PKMYT1, GDI1, TACR1, ATP2B1

Factor: HDAC3 (histone deacetylase 3)
